Organism: Xenopus laevis
Source: Gene Ontology annotations
Aspect: molecular function
Evidence codes: IEA electronic annotation

Genes annotated directly (2):
- ippk.L (inositol-pentakisphosphate 2-kinase L homeolog): enables, IEA
- ippk.S (inositol-pentakisphosphate 2-kinase S homeolog): enables, IEA

GO term: inositol-1,3,4,5,6-pentakisphosphate 2-kinase activity
Catalysis of the reaction: 1D-myo-inositol 1,3,4,5,6-pentakisphosphate + ATP = 1D-myo-inositol hexakisphosphate + ADP + H+.
Identifier: GO:0035299
Synonyms: inositol pentakisphosphate 2-kinase activity
Parent terms: is a inositol pentakisphosphate kinase activity
